Organism: Rattus norvegicus
Source: miEAA, KEGG mature

microRNAs (12):
- rno-let-7a-5p
- rno-miR-1-3p
- rno-miR-125a-3p
- rno-miR-125a-5p
- rno-miR-133a-3p
- rno-miR-145-5p
- rno-miR-155-5p
- rno-miR-181a-5p
- rno-miR-181d-3p
- rno-miR-290
- rno-miR-30c-5p
- rno-miR-455-5p

microRNA set: Aldosterone synthesis and secretion
